# neural tube formation (GO:0001841)

Organism: Danio rerio
Source: FishEnrichr library GO Biological Process 2018
Set type: genes annotated to a Gene Ontology biological process

Genes (14):
cdh1, htt, mdka, neo1a, nin, pals1a, pard6a, pard6gb, pcdh19, prkci, scrib, vangl2, zic2a, zic5
